# PHF1 (PHD finger protein 1)

Organism: Homo sapiens
Source: ChEA3 tissue library, fibroblast
Content: genes co-expressed with the factor in samples of this tissue

Co-expressed genes (300):
GRINA, TMEM259, DNAJB2, KIFC2, PLEKHM2, MGAT4B, USF2, PPP1R12C, CIC, AP2A1, CD81, MINK1, FKBP8, RAB11FIP3, SDF4, UBXN6, TFE3, ZBTB4, ZBTB7B, NUCB1, PPP1R9B, MLLT1, ZSWIM8, PKN1, EVI5L,
RAPGEF1, LZTS2, SLC38A10, MAN2B1, TLE5, GNB2, SH3GLB2, ATXN7L3, TBKBP1, WDTC1, CEP170B, ZNF865, ABCA2, PLXNB2, ZNF358, DMPK, PGAP6, MAST2, TIMP2, DLG4, SCYL1, TMEM184B, CLCN7, CHPF2, CBX7,
ADD1, UBE2Z, ANAPC2, ZFTRAF1, ABR, CLPTM1, TMEM250, MAPKAPK2, ZNF512B, TNK2, FBRS, NAGLU, SCAF1, WIZ, TESK1, SLC4A2, LRP10, ZER1, LAMP1, TSC22D4, SUPT5H, ZBTB47, GNA11, TAOK2, BTBD2,
SMPD1, LAMB2, CLIP2, EXOC7, HDAC5, PIP5K1C, ATN1, NSMF, NLGN2, RXRB, MAPK3, RUSF1, DPP7, GDI1, MLLT6, ZC3H7B, PPP6R1, BAG6, INPPL1, RAB11FIP5, INF2, NFE2L1, LMF2, USP20, ST6GALNAC6,
CDC42BPB, PTPA, CTDSP1, TMEM129, ULK1, EML3, PACS1, FKBP10, RAB5C, ARAP1, VASN, DVL1, ZBTB22, PNPLA6, ARHGAP23, PPP1R18, STRN4, PIK3R2, TMEM127, SRC, GNB1, CIZ1, GRK2, GIPC1, TRAF7,
MIB2, CHPF, FURIN, BCL2L2, TMEM63B, SEC61A1, ZMIZ2, ZDHHC8, CNOT12, MMP14, SYDE1, ELK1, SORBS3, ADCY6, MAP7D1, MRC2, TBC1D17, TBC1D9B, TOM1L2, SELENON, RING1, TMEM240, RIPOR1, APP, HNRNPUL2-BSCL2,
HOMER3, CTSZ, TPRG1L, CLSTN1, CTDNEP1, HGS, PKD1, EHBP1L1, NIBAN2, KIRREL1, CD99L2, POFUT2, MEGF8, REXO1, CD151, STARD3, MGRN1, ADAM15, RFNG, RAI1, MGAT1, CHTF8, SKI, NELFB, SLC39A7,
APLP2, PI4KA, ATRN, CERCAM, SBF1, PPP6R2, CRTC2, GSK3A, CAMTA2, APH1A, DGCR2, ORMDL3, AGPAT1, ERF, GNAI2, LENG8, UPF1, TNFSF12, ARHGDIA, AKT1, CUEDC1, FBXW5, LEMD2, SAMD4B, CAPN1,
SCARF2, P3H3, MXRA8, LIMK1, GPR137, RUSC2, PCDHGC3, ABL1, ACAP3, TRIP6, CSNK1G2, MEF2D, GNAS, ATF6B, SLC12A4, LTBP3, DLST, PLXND1, MAFK, C15orf62, GPR107, MARVELD1, MBOAT7, MYO1C, PRKACA,
STIM1, KLF16, CTIF, DCTN1, STX5, MTSS2, PLBD2, NUMA1, ARL8A, P4HB, DVL3, ACADVL, THRA, TRIM8, ECE1, EFEMP2, HDAC7, PIEZO1, PLXNA1, CALCOCO1, GPC1, DAPK3, TSPAN17, FHIP2B, LASP1,
GAK, NOMO1, ISY1-RAB43, PPARD, LRP3, SMG5, GBF1, ATP8B2, PPP2R5B, SLC2A4RG, DAB2IP, ZNF598, SLC66A2, MAN1B1, GLYR1, SHC1, GPSM1, ARFGAP1, FZR1, FAM20C, MAFG, MMP17, BCL9L, MAN2B2, INTS1,
UBA1, LRFN4, KANK2, RAB1B, EMILIN1, PEA15, ANXA6, PPDPF, SCRIB, RP11-958N24.1, ARHGEF40, PWWP2B, RIN3, TTYH3, RABL6, RASA3, MARK4, CDIPT, CCDC106, PCNX3, RARA, LDB1, NEURL4, GAA, CD276
